# protein localization to microtubule

Organism: Sus scrofa
Source: Gene Ontology annotations
Aspect: biological process
Evidence codes: IBA biological aspect of ancestor; IEA electronic annotation

A process in which a protein is transported to, or maintained at, a microtubule.

Genes annotated directly (7):
- MID2 (midline 2): involved in, IBA; IEA
- DIAPH1 (diaphanous related formin 1): involved in, IEA
- MAPRE1 (microtubule associated protein RP/EB family member 1): involved in, IBA
- MAPRE2 (microtubule associated protein RP/EB family member 2): involved in, IBA
- MID1 (midline 1): involved in, IEA
- MAPRE3 (microtubule associated protein RP/EB family member 3): involved in, IBA
- KIF20B (kinesin family member 20B): involved in, IEA

Further genes annotated to more specific terms (4):
- LOC102165761 (heterogeneous nuclear ribonucleoprotein U)
- GAS2L2 (growth arrest specific 2 like 2)
- ABL1 (ABL proto-oncogene 1, non-receptor tyrosine kinase)
- GAS2L1 (growth arrest specific 2 like 1)

Identifier: GO:0035372
Synonyms: protein localisation to microtubule
Parent terms: is a protein localization to microtubule cytoskeleton
Child terms with annotated genes: protein localization to spindle microtubule (1); protein localization to microtubule end (3); protein localization to cytoplasmic microtubule (1)
